Organism: Homo sapiens
Source: Gene Ontology annotations
Aspect: molecular function
Evidence codes: IEA electronic annotation

Genes annotated directly (1):
- SCLY (selenocysteine lyase): enables, IEA

Further genes annotated to more specific terms (56):
- AADAT (aminoadipate aminotransferase)
- ABAT (4-aminobutyrate aminotransferase)
- ACCS (1-aminocyclopropane-1-carboxylate synthase homolog (inactive))
- ACCSL (1-aminocyclopropane-1-carboxylate synthase homolog (inactive) like)
- AGXT (alanine--glyoxylate aminotransferase)
- AGXT2 (alanine--glyoxylate aminotransferase 2)
- ALAS1 (5'-aminolevulinate synthase 1)
- ALAS2 (5'-aminolevulinate synthase 2)
- ALB (albumin)
- CBS (cystathionine beta-synthase)
- CISD1 (CDGSH iron sulfur domain 1)
- CSAD (cysteine sulfinic acid decarboxylase)
- CTH (cystathionine gamma-lyase)
- DDC (dopa decarboxylase)
- ETNPPL (ethanolamine-phosphate phospho-lyase)
- GAD1 (glutamate decarboxylase 1)
- GAD2 (glutamate decarboxylase 2)
- GADL1 (GAD like acidic amino acid decarboxylase 1)
- GCAT (glycine C-acetyltransferase)
- GLDC (glycine decarboxylase)
- GOT1 (glutamic-oxaloacetic transaminase 1)
- GOT1L1 (glutamic-oxaloacetic transaminase 1 like 1)
- GOT2 (glutamic-oxaloacetic transaminase 2)
- GPT (glutamic--pyruvic transaminase)
- GPT2 (glutamic--pyruvic transaminase 2)
- HDC (histidine decarboxylase)
- KYAT1 (kynurenine aminotransferase 1)
- KYAT3 (kynurenine aminotransferase 3)
- KYNU (kynureninase)
- MOCOS (molybdenum cofactor sulfurase)
- MTARC1 (mitochondrial amidoxime reducing component 1)
- MTARC2 (mitochondrial amidoxime reducing component 2)
- NFS1 (NFS1 cysteine desulfurase)
- OAT (ornithine aminotransferase)
- PDXDC1 (pyridoxal dependent decarboxylase domain containing 1)
- PDXDC2P (pyridoxal dependent decarboxylase domain containing 2, pseudogene)
- PDXK (pyridoxal kinase)
- PHYKPL (5-phosphohydroxy-L-lysine phospho-lyase)
- PLPBP (pyridoxal phosphate binding protein)
- PNPO (pyridoxamine 5'-phosphate oxidase)
- PSAT1 (phosphoserine aminotransferase 1)
- PYGB (glycogen phosphorylase B)
- PYGL (glycogen phosphorylase L)
- PYGM (glycogen phosphorylase, muscle associated)
- SDS (serine dehydratase)
- SDSL (serine dehydratase like)
- SGPL1 (sphingosine-1-phosphate lyase 1)
- SHMT1 (serine hydroxymethyltransferase 1)
- SHMT2 (serine hydroxymethyltransferase 2)
- SPTLC1 (serine palmitoyltransferase long chain base subunit 1)
- SPTLC2 (serine palmitoyltransferase long chain base subunit 2)
- SPTLC3 (serine palmitoyltransferase long chain base subunit 3)
- SRR (serine racemase)
- TAT (tyrosine aminotransferase)
- THNSL2 (threonine synthase like 2)
- UBB (ubiquitin B)

GO term: vitamin B6 binding
Binding to a vitamin B6 compound: pyridoxal, pyridoxamine, pyridoxine, or the active form, pyridoxal phosphate.
Identifier: GO:0070279
Parent terms: is a vitamin binding; is a heterocyclic compound binding
Child terms with annotated genes: pyridoxal phosphate binding (55); pyridoxal binding (1)
